Compound: Iodophenpropit
Species: Homo sapiens
Database: DSigDB
Evidence: PubChem bioassay activity

Targets (3):
- TDP1 (tyrosyl-DNA phosphodiesterase 1): Potency 12.9953 uM; Potency 14.581 uM; Potency 23.715 uM
- CYP1A2 (cytochrome P450 family 1 subfamily A member 2)
- CYP3A4 (cytochrome P450 family 3 subfamily A member 4): Potency 0.7943 uM
